microRNA set: GO0016301 kinase activity
Species: Homo sapiens
Database: miEAA, miRWalk GO mature

microRNAs (85):
hsa-miR-96-5p, hsa-miR-17-5p, hsa-miR-615-3p, hsa-miR-26a-5p, hsa-miR-324-5p, hsa-miR-103a-3p, hsa-miR-424-5p, hsa-let-7a-5p, hsa-miR-181b-5p, hsa-miR-451a, hsa-miR-744-5p, hsa-miR-26b-5p, hsa-miR-98-5p, hsa-miR-331-3p, hsa-miR-328-3p, hsa-miR-125a-5p, hsa-miR-877-3p, hsa-miR-376a-5p, hsa-miR-146a-5p, hsa-miR-92a-3p, hsa-miR-31-5p, hsa-miR-125b-5p, hsa-miR-503-5p, hsa-miR-16-5p, hsa-miR-423-3p,
hsa-miR-195-5p, hsa-miR-23b-3p, hsa-miR-339-5p, hsa-miR-18a-5p, hsa-miR-30b-5p, hsa-miR-107, hsa-miR-21-5p, hsa-miR-302c-3p, hsa-miR-193b-3p, hsa-miR-708-5p, hsa-miR-183-5p, hsa-miR-149-5p, hsa-miR-302b-3p, hsa-miR-215-5p, hsa-miR-15b-5p, hsa-miR-100-5p, hsa-miR-185-5p, hsa-miR-132-3p, hsa-miR-143-3p, hsa-miR-192-5p, hsa-miR-155-5p, hsa-miR-196b-5p, hsa-let-7b-5p, hsa-miR-302d-3p, hsa-miR-93-5p,
hsa-miR-205-5p, hsa-miR-142-3p, hsa-miR-342-5p, hsa-miR-375-3p, hsa-miR-330-5p, hsa-miR-425-5p, hsa-miR-92b-3p, hsa-miR-130b-3p, hsa-miR-1226-3p, hsa-miR-222-3p, hsa-miR-342-3p, hsa-miR-99a-5p, hsa-miR-184, hsa-miR-101-3p, hsa-miR-148b-3p, hsa-miR-15a-5p, hsa-miR-99b-5p, hsa-miR-10a-5p, hsa-miR-302a-3p, hsa-miR-1296-5p, hsa-miR-124-3p, hsa-miR-24-3p, hsa-miR-484, hsa-miR-423-5p, hsa-miR-33a-5p,
hsa-miR-146b-5p, hsa-miR-7-5p, hsa-miR-128-3p, hsa-miR-454-3p, hsa-miR-151a-3p, hsa-miR-335-5p, hsa-miR-149-3p, hsa-miR-197-3p, hsa-miR-144-3p, hsa-miR-93-3p
